Phenotype: frequency of body bend variant
Species: Caenorhabditis elegans
Database: WormBase phenotype annotations
Description: Animals exhibit variations in the frequency of oscillations between adjacent body segments from that observed for control animals.
Identifier: WBPhenotype:0004023
Synonyms: frequency of sinusoidal movement variant; temporal frequency of sinusoidal movement variant
Parent terms: is a body bend variant
Child terms with annotated genes: frequency body bend reduced (52); frequency of body bends increased (44)

Genes whose perturbation gives this phenotype (218):
- 21ur-13027: (allele) WBPaper00043908
- 21ur-14100: (allele) WBPaper00043908
- 21ur-2262: (allele) WBPaper00043908
- 21ur-4260: (allele) WBPaper00043908
- 21ur-4646: (allele) WBPaper00043908
- 21ur-5158: (allele) WBPaper00043908
- 21ur-7268: (allele) WBPaper00043908
- 21ur-8078: (allele) WBPaper00043908
- acd-5: (allele) WBPaper00043908
- acr-10: (allele) WBPaper00043908
- acr-11: (allele) WBPaper00043908
- acr-14: (allele) WBPaper00043908
- acr-15: (allele) WBPaper00043908
- acr-18: (allele) WBPaper00043908
- acr-19: (allele) WBPaper00043908
- acr-2: (allele) WBPaper00043908
- acr-21 (AcetylCholine Receptor): (allele) WBPaper00043908
- acr-23: (allele) WBPaper00043908
- acr-3: (allele) WBPaper00043908
- acr-6: (allele) WBPaper00043908
- acr-9: (allele) WBPaper00043908
- apy-1: (RNAi) WBPaper00031456
- asic-2: (allele) WBPaper00043908
- bar-1: (RNAi) WBPaper00036044
- bas-1: (allele) WBPaper00043908
- basl-1: (allele) WBPaper00043908
- C01G10.20: (allele) WBPaper00043908
- C15C8.6: (allele) WBPaper00043908
- C15C8.8: (allele) WBPaper00043908
- C25D7.19: (allele) WBPaper00043908
- C27H5.10: (allele) WBPaper00043908
- C27H5.9 (ncRNA): (allele) WBPaper00043908
- C29E6.8: (allele) WBPaper00043908
- C38D9.2: (allele) WBPaper00043908
- cat-2: (allele) WBPaper00043908
- daf-3: (allele) WBPaper00043908
- daf-5: (allele) WBPaper00043908
- daf-7: (allele) WBPaper00043908
- dat-1: (allele) WBPaper00043908
- del-4: (allele) WBPaper00043908
- del-7: (allele) WBPaper00043908
- del-9: (allele) WBPaper00043908
- delm-1: (allele) WBPaper00043908
- delm-2: (allele) WBPaper00043908
- dnc-1 (Dynactin subunit 1;Dynein associated protein domain-containing protein): (allele) WBPaper00043908
- dop-3 (Dopamine receptor 3): (allele) WBPaper00043908
- dop-4 (Dopamine receptor 4): (allele) WBPaper00043908
- dpy-20: (allele) WBPaper00043908
- eat-16: (allele) WBPaper00043908
- egas-2: (allele) WBPaper00043908
- egas-3: (allele) WBPaper00043908
- egl-1 (Programmed cell death activator egl-1): (allele) WBPaper00043908
- egl-11: (allele) WBPaper00043908
- egl-12: (allele) WBPaper00043908
- egl-14: (allele) WBPaper00043908
- egl-15: (allele) WBPaper00043908
- egl-17: (allele) WBPaper00043908
- egl-18: (allele) WBPaper00043908
- egl-19: (allele) WBPaper00043908
- egl-2 (Potassium voltage-gated channel protein eag): (allele) WBPaper00043908
- egl-21: (allele) WBPaper00043908
- egl-23: (allele) WBPaper00043908
- egl-27: (allele) WBPaper00043908
- egl-28: (allele) WBPaper00043908
- egl-30: (allele) WBPaper00043908
- egl-31: (allele) WBPaper00043908
- egl-32: (allele) WBPaper00043908
- egl-4: (allele) WBPaper00043908
- egl-40: (allele) WBPaper00043908
- egl-46: (allele) WBPaper00043908
- egl-47: (allele) WBPaper00043908
- egl-49: (allele) WBPaper00043908
- egl-5: (allele) WBPaper00043908
- egl-50: (allele) WBPaper00043908
- egl-6: (allele) WBPaper00043908
- egl-7: (allele) WBPaper00043908
- egl-8: (allele) WBPaper00043908
- egl-9: (allele) WBPaper00043908
- ets-10: (allele) WBPaper00043908
- F53F10.9: (allele) WBPaper00043908
- F54E4.4: (allele) WBPaper00043908
- F55A8.7: (allele) WBPaper00043908
- flp-10: (allele) WBPaper00043908
- flp-13: (allele) WBPaper00043908
- flp-17: (allele) WBPaper00043908
- flp-18: (allele) WBPaper00043908
- flp-20 (FMRF-Like Peptide): (allele) WBPaper00043908
- flp-28: (allele) WBPaper00043908
- flp-6: (allele) WBPaper00043908
- flp-7: (allele) WBPaper00043908
- flp-9: (allele) WBPaper00043908
- frh-1 (Frataxin, mitochondrial): (RNAi) WBPaper00041842
- gar-2: (allele) WBPaper00043908
- goa-1: (allele) WBPaper00043908
- gpa-1 (Guanine nucleotide-binding protein alpha-1 subunit): (allele) WBPaper00043908
- gpa-10: (allele) WBPaper00043908
- gpa-11: (allele) WBPaper00043908
- gpa-12: (allele) WBPaper00043908
- gpa-13: (allele) WBPaper00043908
- gpa-15: (allele) WBPaper00043908
- gpa-16: (allele) WBPaper00043908
- gpa-2: (allele) WBPaper00043908
- gpa-3: (allele) WBPaper00043908
- gpa-5: (allele) WBPaper00043908
- gpb-2 (Guanine nucleotide-binding protein subunit beta-2): (allele) WBPaper00043908
- gpc-1: (allele) WBPaper00043908
- ins-15: (allele) WBPaper00043908
- ins-16: (allele) WBPaper00043908
- ins-18: (allele) WBPaper00043908
- ins-2: (allele) WBPaper00043908
- ins-22: (allele) WBPaper00043908
- ins-25: (allele) WBPaper00043908
- ins-27: (allele) WBPaper00043908
- ins-3: (allele) WBPaper00043908
- ins-30: (allele) WBPaper00043908
- ins-4: (allele) WBPaper00043908
- jnk-1: (allele) WBPaper00043908
- K11G12.9: (allele) WBPaper00043908
- lev-1: (allele) WBPaper00043908
- lin-39: (allele) WBPaper00043908
- lon-2: (allele) WBPaper00043908
- lov-1 (Location of vulva defective 1): (allele) WBPaper00043908
- mec-10: (allele) WBPaper00043908
- mir-124 (ncRNA): (allele) WBPaper00043908
- mod-1: (allele) WBPaper00043908
- nca-2: (allele) WBPaper00043908
- nlp-1: (allele) WBPaper00043908
- nlp-12 (Neuropeptide-Like Protein): (allele) WBPaper00043908
- nlp-14: (allele) WBPaper00043908
- nlp-15: (allele) WBPaper00043908
- nlp-17 (Neuropeptide-Like Protein): (allele) WBPaper00043908
- nlp-20: (allele) WBPaper00043908
- npr-1: (allele) WBPaper00043908
- npr-11: (allele) WBPaper00043908
- npr-12: (allele) WBPaper00043908
- npr-2: (allele) WBPaper00043908
- npr-3: (allele) WBPaper00043908
- npr-4: (allele) WBPaper00043908
- npr-5: (allele) WBPaper00043908
- ocr-3 (Ion transport domain-containing protein): (allele) WBPaper00043908
- ocr-4: (allele) WBPaper00043908
- ocrl-1: (allele) WBPaper00043908
- osm-9: (allele) WBPaper00043908
- pdl-1: (allele) WBPaper00043908
- pkc-1: (allele) WBPaper00043908
- pop-1: (RNAi) WBPaper00036044
- rab-3: (allele) WBPaper00043908
- ric-19: (allele) WBPaper00043908
- scc-2: (allele) WBPaper00043908
- sem-4: (allele) WBPaper00043908
- ser-4: (allele) WBPaper00043908
- sma-2: (allele) WBPaper00043908
- sma-3 (Dwarfin sma-3): (allele) WBPaper00043908
- snf-1: (allele) WBPaper00043908
- snf-10: (allele) WBPaper00043908
- snf-4: (allele) WBPaper00043908
- snf-5: (allele) WBPaper00043908
- snf-6: (allele) WBPaper00043908
- snf-9: (allele) WBPaper00043908
- sng-1: (allele) WBPaper00043908
- sup-9: (allele) WBPaper00043908
- syg-1 (Ig-like domain-containing protein;Synaptogenesis protein syg-1): (allele) WBPaper00043908
- T10A3.2 (ncRNA): (allele) WBPaper00043908
- T10A3.5: (allele) WBPaper00043908
- T19C4.12 (ncRNA): (allele) WBPaper00043908
- T19C4.17: (allele) WBPaper00043908
- T19C4.19: (allele) WBPaper00043908
- T19C4.5: (allele) WBPaper00043908
- T19C4.t1: (allele) WBPaper00043908
- tph-1: (allele) WBPaper00043908
- trp-4: (allele) WBPaper00043908
- trpa-1: (allele) WBPaper00043908
- trpa-2: (allele) WBPaper00043908
- trpl-5: (allele) WBPaper00043908
- tyra-3: (allele) WBPaper00043908
- unc-1: (allele) WBPaper00043908
- unc-10: (allele) WBPaper00043908
- unc-101: (allele) WBPaper00043908
- unc-103: (allele) WBPaper00043908
- unc-104: (allele) WBPaper00043908
- unc-108 (Ras-related protein Rab-2): (allele) WBPaper00043908
- unc-115: (allele) WBPaper00043908
- unc-116 (Kinesin heavy chain): (allele) WBPaper00043908
- unc-118: (allele) WBPaper00043908
- unc-122: (allele) WBPaper00043908
- unc-127: (allele) WBPaper00043908
- unc-14: (allele) WBPaper00043908
- unc-16: (allele) WBPaper00043908
- unc-18: (allele) WBPaper00043908
- unc-2: (allele) WBPaper00043908
- unc-26: (allele) WBPaper00043908
- unc-29: (allele) WBPaper00043908
- unc-3: (allele) WBPaper00043908
- unc-31: (allele) WBPaper00043908
- unc-32: (allele) WBPaper00043908
- unc-34: (allele) WBPaper00043908
- unc-37: (allele) WBPaper00043908
- unc-38: (allele) WBPaper00043908
- unc-4: (allele) WBPaper00043908
- unc-40: (allele) WBPaper00043908
- unc-42: (allele) WBPaper00043908
- unc-44: (allele) WBPaper00043908
- unc-55: (allele) WBPaper00043908
- unc-60: (allele) WBPaper00043908
- unc-68: (allele) WBPaper00043908
- unc-69: (allele) WBPaper00043908
- unc-75: (allele) WBPaper00043908
- unc-76: (allele) WBPaper00043908
- unc-77: (allele) WBPaper00043908
- unc-79: (allele) WBPaper00043908
- unc-8: (allele) WBPaper00043908
- unc-80: (allele) WBPaper00043908
- unc-86: (allele) WBPaper00043908
- unc-89: (allele) WBPaper00043908
- vab-7: (allele) WBPaper00043908
- W07E11.1: (allele) WBPaper00043908
- W10C8.17: (RNAi) WBPaper00036044
- ZK1290.18: (allele) WBPaper00043908

Further genes annotated to more specific terms (91):
- 21ur-14233 (ncRNA)
- aak-2 (5'-AMP-activated protein kinase catalytic subunit alpha-2)
- acd-2 (DEgenerin Like)
- acr-7 (Acetylcholine receptor subunit alpha-type acr-7)
- apb-1 (AP complex subunit beta)
- asic-1 (Degenerin-like protein asic-1)
- C02D4.9 (ncRNA)
- calu-1 (EF-hand domain-containing protein;Reticulocalbin-3)
- cat-4 (GTP cyclohydrolase 1)
- chn-1 (E3 ubiquitin-protein ligase CHIP)
- cst-1 (Serine/threonine-protein kinase cst-1 37kDa subunit)
- cst-2 (Serine/threonine-protein kinase cst-1)
- del-1 (Amiloride-sensitive sodium channel subunit alpha;Degenerin del-1)
- dhhc-9 (Palmitoyltransferase)
- dop-1 (Dopamine receptor 1)
- drp-1 (Dynamin-1-like protein drp-1)
- dys-1 (Dystrophin;Dystrophin-1)
- eat-3 (Dynamin-like GTPase OPA1, mitochondrial)
- egg-5 (Inactive protein-tyrosine phosphatase egg-5)
- egl-10 (Regulator of G-protein signaling egl-10)
- egl-13 (HMG box domain-containing protein;Transcription factor egl-13)
- egl-24
- egl-33
- egl-36 (Potassium voltage-gated channel protein egl-36)
- egl-44 (TEA domain-containing protein;Transcription enhancer factor-like protein egl-44)
- elp-1 (Echinoderm microtubule-associated protein-like elp-1;HELP domain-containing protein)
- flp-1 (SQPNFLRF-amide)
- flp-11 (SPLDEEDFAPESPLQ-amide)
- flp-16 (GQTFVRF-amide)
- flp-19 (WANQVRF-amide)
- flp-3 (TPLGTMRF-amide)
- flr-1 (amiloride-sensitive sodium channel family protein)
- fzo-1 (Transmembrane GTPase fzo-1)
- gar-1 (G-protein coupled receptors family 1 profile domain-containing protein;putative muscarinic acetylcholine receptor gar-1)
- gly-2 (Alpha-1,6-mannosylglycoprotein 6-beta-N-acetylglucosaminyltransferase)
- gon-2 (LSDAT_euk domain-containing protein;Transient receptor potential channel)
- gpa-14 (Guanine nucleotide-binding protein alpha-14 subunit)
- gpa-17 (G Protein, Alpha subunit)
- gpa-4 (Guanine nucleotide-binding protein alpha-4 subunit)
- gpa-6 (Guanine nucleotide-binding protein alpha-6 subunit)
- gpa-7 (Guanine nucleotide-binding protein alpha-7 subunit)
- hcf-1 (Host cell factor homolog hcf-1)
- hlb-1 (Liprin-beta homolog)
- hsp-6 (Heat shock protein hsp-6)
- ins-28 (INSulin related)
- ins-31 (INSulin related)
- let-767 (Very-long-chain 3-oxooacyl-coA reductase let-767)
- lev-8 (AcetylCholine Receptor)
- M01A10.7 (ncRNA)
- mod-5 (Transporter)
- nlp-18 (Neuropeptide-Like Protein)
- nlp-2 (Neuropeptide-Like Protein)
- nlp-3 (Neuropeptide-Like Protein)
- nlp-8 (SFDRMGGTEFGLM)
- npr-10 (G-protein coupled receptors family 1 profile domain-containing protein)
- npr-13 (G-protein coupled receptors family 1 profile domain-containing protein;G_PROTEIN_RECEP_F1_2 domain-containing protein)
- npr-25 (G-protein coupled receptors family 1 profile domain-containing protein)
- npr-9 (Galanin-like G-protein coupled receptor npr-9)
- ntfc-1 (Cytosolic purine 5'-nucleotidase)
- octr-1 (G-protein coupled receptors family 1 profile domain-containing protein)
- odr-3 (Guanine nucleotide-binding protein alpha-17 subunit)
- par-4 (Serine/threonine-protein kinase par-4)
- pcdr-1 (Melatonin receptor pdcr-1)
- pdfr-1 (Calcitonin receptor-like protein 1)
- pho-1 (Intestinal acid phosphatase)
- ppt-1 (Palmitoyl-protein thioesterase 1)
- ser-1 (G-protein coupled receptors family 1 profile domain-containing protein)
- ser-2 (G-protein coupled receptors family 1 profile domain-containing protein;Tyramine receptor Ser-2)
- ser-5 (G-protein coupled receptors family 1 profile domain-containing protein)
- snf-2 (Transporter)
- snf-7 (Transporter)
- srp-8 (Serpin domain-containing protein)
- T01B6.1 (uncharacterized protein)
- T09B4.2 (Torsin-1B)
- T14B1.1 (DUF4116 domain-containing protein)
- T19A6.1 (PQ-loop repeat-containing protein 1)
- tbh-1 (Tyramine beta-hydroxylase)
- tdo-2 (Tryptophan 2,3-dioxygenase)
- tom-1 (Lethal giant larvae homologue 2 domain-containing protein;V-SNARE coiled-coil homology domain-containing protein)
- trp-2 (Transient receptor ion channel domain-containing protein)
- uaf-1 (Splicing factor U2AF 65 kDa subunit)
- ubql-1 (Ubiquilin)
- unc-105 (Degenerin-like protein unc-105)
- unc-119 (Protein unc-119)
- unc-30 (Homeobox domain-containing protein;Homeobox protein unc-30)
- unc-63 (Acetylcholine receptor subunit alpha-type unc-63)
- unc-64 (Syntaxin-1A homolog)
- unc-7 (Innexin;Innexin unc-7)
- unc-9 (Innexin;Innexin unc-9)
- unc-98 (Zinc finger protein unc-98)
- ZK1010.t1 (tRNA-Ser)
